Cell type: Smooth muscle cell, Colon
Species: Mus musculus
Database: CellMarker 2.0
Cell Ontology: CL:0000192
Papers: Sympathetic Input to Multiple Cell Types in Mouse and Human Colon Produces Region-Specific Responses. Gastroenterology 2020 (PMID 32980343)
Tissue: Colon
Condition: normal

Marker genes (2):
- Actg2 (actin, gamma 2, smooth muscle, enteric): experiment (PMID 32980343)
- Myh11 (myosin, heavy polypeptide 11, smooth muscle): experiment (PMID 32980343)
